hyp4(WBbt:0004687)
Caenorhabditis elegans, WormEnrichr library Anatomic Associations WormBase 2018

Set type: genes associated with an anatomical structure

Genes (34):
rncs-1 ceh-32 qua-1 nas-37 smf-3 alr-1 slt-1 lin-29 cpz-1 ceh-14 mlt-7 egl-44 elt-3 ceh-43 pnc-1 pxf-1 hbl-1 vha-17 nas-36 pps-1 mec-8 lon-8 smp-1 cut-6 clh-1
hcp-3 btbd-10 mlt-10 cki-1 pax-3 unc-130 hpl-1 sur-5 mlt-8
